Set: MP_ABNORMAL_ALKALINE_PHOSPHATASE_ACTIVITY
Species: Mus musculus
Database: MSigDB 2026.2.Mm, Mammalian Phenotype Ontology
Description: anomaly in the ability to catalyze the reaction: an orthophosphoric monoester + H2O = an alcohol + phosphate, with an alkaline pH optimum
Exact source: MP:0011583

Members (26):
- Abcb4 (ATP-binding cassette, sub-family B member 4)
- Alb (albumin)
- Alpl (alkaline phosphatase, liver/bone/kidney)
- Atp6v1h (ATPase, H+ transporting, lysosomal V1 subunit H)
- Cldn12 (claudin 12)
- Dmp1 (dentin matrix protein 1)
- Emb (embigin)
- Enam (enamelin)
- Enpp1 (ectonucleotide pyrophosphatase/phosphodiesterase 1)
- Enpp7 (ectonucleotide pyrophosphatase/phosphodiesterase 7)
- Galnt3 (polypeptide N-acetylgalactosaminyltransferase 3)
- Gsdma3 (gasdermin A3)
- Ifitm5 (interferon induced transmembrane protein 5)
- Ihh (Indian hedgehog)
- Jak1 (Janus kinase 1)
- Kctd1 (potassium channel tetramerisation domain containing 1)
- Kl (klotho)
- Mir185 (microRNA 185)
- Scube3 (signal peptide, CUB domain, EGF-like 3)
- Slc29a1 (solute carrier family 29 (nucleoside transporters), member 1)
- Stim1 (stromal interaction molecule 1)
- Tent5a (terminal nucleotidyltransferase 5A)
- Tnn (tenascin N)
- Umod (uromodulin)
- Wdr45 (WD repeat domain 45)
- Zbtb40 (zinc finger and BTB domain containing 40)
